GO term: negative regulation of signaling
Species: Bos taurus
Database: Gene Ontology annotations
Description: Any process that stops, prevents, or reduces the frequency, rate or extent of a signaling process.
Identifier: GO:0023057
Parent terms: is a regulation of signaling; is a negative regulation of biological process
Regulates: negatively regulates signaling
Child terms with annotated genes: negative regulation of receptor recycling (2); negative regulation of signal transduction (755); negative regulation of hormone secretion (20); negative regulation of synaptic transmission (11); negative regulation of Wnt protein secretion (1)
Aspect: biological process
Further genes annotated only to more specific terms: 784
Evidence codes: IEA electronic annotation; ISS sequence or structural similarity

Genes annotated directly (4):
- INHA (inhibin subunit alpha): involved in, IEA
- PPP3CA (protein phosphatase 3 catalytic subunit alpha): involved in, ISS
- PPP3CB (protein phosphatase 3 catalytic subunit beta): involved in, IEA
- PTEN (phosphatase and tensin homolog): involved in, IEA
